Organism: Homo sapiens
Source: Enrichr library Elsevier Pathway Collection
Set type: genes taking part in a curated pathway
Resource: http://www.transgene.ru/disease-pathways/

Genes (48):
- ADAM17 (ADAM metallopeptidase domain 17)
- CD44 (CD44 molecule (IN blood group))
- CDC42 (cell division cycle 42)
- CFL1 (cofilin 1)
- DIAPH1 (diaphanous related formin 1)
- EGFR (epidermal growth factor receptor)
- ERBB2 (erb-b2 receptor tyrosine kinase 2)
- FGF2 (fibroblast growth factor 2)
- FGFR1 (fibroblast growth factor receptor 1)
- FOS (Fos proto-oncogene, AP-1 transcription factor subunit)
- GRB2 (growth factor receptor bound protein 2)
- HBEGF (heparin binding EGF like growth factor)
- HSPB1 (heat shock protein family B (small) member 1)
- IGF1 (insulin like growth factor 1)
- IGF1R (insulin like growth factor 1 receptor)
- IRS1 (insulin receptor substrate 1)
- ITPR1 (inositol 1,4,5-trisphosphate receptor type 1)
- JUN (Jun proto-oncogene, AP-1 transcription factor subunit)
- KDR (kinase insert domain receptor)
- LIMK1 (LIM domain kinase 1)
- MAP2K1 (mitogen-activated protein kinase kinase 1)
- MAP2K2 (mitogen-activated protein kinase kinase 2)
- MAP2K3 (mitogen-activated protein kinase kinase 3)
- MAP3K1 (mitogen-activated protein kinase kinase kinase 1)
- MAPK1 (mitogen-activated protein kinase 1)
- MAPK14 (mitogen-activated protein kinase 14)
- MAPK3 (mitogen-activated protein kinase 3)
- MAPKAPK2 (MAPK activated protein kinase 2)
- MYH11 (myosin heavy chain 11)
- MYL12B (myosin light chain 12B)
- MYLK (myosin light chain kinase)
- PAK1 (p21 (RAC1) activated kinase 1)
- PDGFB (platelet derived growth factor subunit B)
- PDGFRB (platelet derived growth factor receptor beta)
- PLCG1 (phospholipase C gamma 1)
- RAC1 (Rac family small GTPase 1)
- RAF1 (Raf-1 proto-oncogene, serine/threonine kinase)
- RHOA (ras homolog family member A)
- ROCK1 (Rho associated coiled-coil containing protein kinase 1)
- SHC1 (SHC adaptor protein 1)
- SOS1 (SOS Ras/Rac guanine nucleotide exchange factor 1)
- SPP1 (secreted phosphoprotein 1)
- SRC (SRC proto-oncogene, non-receptor tyrosine kinase)
- VAV1 (vav guanine nucleotide exchange factor 1)
- VAV2 (vav guanine nucleotide exchange factor 2)
- VEGFA (vascular endothelial growth factor A)
- WAS (WASP actin nucleation promoting factor)
- WASF1 (WASP family member 1)

Gene set: Vascular Smooth Muscle Cell/Pericyte Migration and Proliferation
